Organism: Homo sapiens
Source: miEAA, miRTarBase mature

microRNAs (1):
- hsa-miR-335-5p

microRNA set: CD160
